Organism: Homo sapiens
Source: Enrichr library UK Biobank GWAS v1
Set type: genes mapped to variants associated with a trait
Resource: https://www.ukbiobank.ac.uk/tag/gwas/

Genes (52):
ABHD5 ARFGEF2 ARHGAP15 ARID5B BCL11A BTNL2 CAMKMT CDK2AP1 CELF4 DAG1 DCC ERBB3 EXOC4 FAM43B GTF2IRD2 IP6K2 KCNG2 KCNH1 KMT2E LARGE1 LINGO1 MIA2 MST1R MTMR2 NAT8
NFIA NOVA1 NPIPA5 NRBF2 OPRD1 PCDH17 PDIA6 PITPNM2 PLCL2 POM121C POU3F2 PRKD1 PRR20A PRRC2A PTPRF RARS2 REEP3 RHOA SMPX SORCS3 SPEG TEAD1 TSNARE1 TTLL11 USP50
VPS33A ZNF521

Gene set: Age completed full time education 845
